Organism: Homo sapiens
Source: Enrichr library PFOCR Pathways 2023
Set type: genes read from a pathway figure of a published paper
Resource: https://pfocr.wikipathways.org/

Genes (9):
ARAF BRAF CRK GRB2 MOS RAPGEF4 SRF STAT1 STAT3

Set: PMC2853417 F6
Study: PMC2853417
